Organism: Homo sapiens
Source: miEAA, NPInter mature

microRNAs (1):
- hsa-miR-324-3p

microRNA set: DCLRE1C
